Organism: Pseudomonas aeruginosa PAO1
Source: Gene Ontology annotations
Aspect: biological process
Evidence codes: IEA electronic annotation

Genes annotated directly (2):
- ilvA2 (threonine dehydratase): involved in, IEA
- ilvA1 (threonine dehydratase): involved in, IEA

GO term: obsolete L-amino acid metabolic process
OBSOLETE. The chemical reactions and pathways involving an L-amino acid.
Identifier: GO:0170033
Synonyms: L-alpha-amino acid metabolism; L-amino acid metabolism
